regulation of myoblast fusion (GO:1901739)
Drosophila melanogaster, FlyEnrichr library GO Biological Process GeneRIF

Set type: genes linked to the term through PubMed papers that mention both

Genes (16):
- wg (wingless)
- arm (armadillo)
- Mhcl (Myosin heavy chain-like)
- Swip-1 (Swiprosin-1)
- SCAR (SCAR)
- rols (rolling pebbles)
- Mef2 (Myocyte enhancer factor 2)
- rst (roughest)
- vg (vestigial)
- lbe (ladybird early)
- kirre (kin of irre)
- WASp (WASp)
- hkb (huckebein)
- dia (diaphanous)
- Arp3 (Actin-related protein 3)
- Arp2 (Actin-related protein 2)
